Organism: Saccharomyces cerevisiae S288C
Source: Gene Ontology annotations
Aspect: molecular function
Evidence codes: IEA electronic annotation

Genes annotated directly (1):
- KCS1 (inositol polyphosphate kinase KCS1): enables, IEA

GO term: inositol hexakisphosphate 5-kinase activity
Catalysis of the reaction: 1D-myo-inositol hexakisphosphate + ATP = 5-diphospho-1D-myo-inositol 1,2,3,4,6-pentakisphosphate + ADP.
Identifier: GO:0000832
Synonyms: ATP:1D-myo-inositol-hexakisphosphate 5-phosphotransferase activity
Parent terms: is a inositol hexakisphosphate kinase activity
